Organism: Mus musculus
Source: Alliance of Genome Resources disease annotations
Evidence codes: IEA electronic annotation

Associated genes (1):
- Tcf3 (transcription factor 3): implicated via orthology, IEA based on TCF3 (Hsa)

Disease: agammaglobulinemia 8B
An agammaglobulinemia that is characterized by onset of recurrent infections in early childhood and that has material basis in homozygous loss-of-function mutation in the TCF3 gene on chromosome 19p13.
Identifier: DOID:0081143
Synonyms: agammaglobulinemia 8B, autosomal recessive; agammaglobulinemia, autosomal recessive, due to TCF3 defect; AGM8B
Parent terms: is a autosomal recessive disease; is a Agammaglobulinemia 8
